Kinase: TGFBR2 (transforming growth factor beta receptor 2)
Organism: Homo sapiens
Source: KEA3, mentha library
Content: binding partners from mentha

Interacting proteins (92):
ACVR1, ACVR1B, ACVR2A, ACVR2B, ACVRL1, AP2B1, APP, ARHGEF6, BMPR1A, CCNB1, CCNB2, CD320, CDC42, CDC6, CLU, CTDNEP1, CTNNB1, DAB2, DAXX, DENND6A, DIP2A, EHD4, EIF3I, ENG, ERBB2,
FAM171A2, FANCC, FBXO34, FGFR1, FMN2, FSTL1, GOPC, HSP90AA1, IQGAP1, JAK1, KCNK18, LRP10, LSR, MAP2K1, MAP3K7, MARCHF7, MED12, MFAP3, MYADM, NDFIP1, NRP1, NRP2, OCLN, OXSR1, PAK1,
PDGFRA, PEG10, PIK3CB, PIK3R1, PIK3R2, PIK3R3, PKN2, PKN3, PLEKHH3, PPP1R16B, PPP2CB, PTPRF, PTPRS, RAB6A, RAB6B, RASSF1, RCVRN, RELT, SBF1, SH3KBP1, SHC1, SMAD7, SMURF1, SMURF2, SNX6,
SPARC, SPSB1, STRAP, TERT, TGFB1, TGFB2, TGFB3, TGFBR1, TGFBR2, TGFBR3, TGFBRAP1, TRAF4, TRAF6, TSC22D1, TYK2, WDR44, ZNF510
